Organism: Danio rerio
Source: Alliance of Genome Resources disease annotations
Evidence codes: IEA electronic annotation

Associated genes (1):
- pgam2 (phosphoglycerate mutase 2 (muscle)): implicated via orthology, IEA based on PGAM2 (Hsa)

Disease: glycogen storage disease X
A glycogen storage disease that has material basis in homozygous or compound heterozygous mutation in the PGAM2 gene, which encodes muscle phosphoglycerate mutase, on chromosome 7p13.
Identifier: DOID:0061285
Synonyms: Deficiency Mutase Phosphoglycerate; Dimauro Disease; GLYCOGEN STORAGE DISEASE TYPE X; Gsd10; Gsd X; Human muscle phosphoglycerate mutase deficiency
Parent terms: is a autosomal recessive disease; is a muscular disease; is a glycogen storage disease; is a kidney disease
